positive regulation of protein monoubiquitination
Macaca mulatta, Gene Ontology annotations

Any process that activates or increases the frequency, rate or extent of protein monoubiquitination.

Identifier: GO:1902527
Synonyms: positive regulation of protein monoubiquitinylation; positive regulation of protein monoubiquitylation; up regulation of protein monoubiquitination; up regulation of protein monoubiquitinylation; up regulation of protein monoubiquitylation; up-regulation of protein monoubiquitination
Parent terms: is a positive regulation of protein ubiquitination; is a regulation of protein monoubiquitination
Regulates: positively regulates protein monoubiquitination
Aspect: biological process
Evidence codes: IEA electronic annotation

Genes annotated directly (3):
- BIRC2 (baculoviral IAP repeat containing 2): involved in, IEA
- FANCM (FA complementation group M): involved in, IEA
- UBB (ubiquitin B): involved in, IEA
